# absent speech

Organism: Homo sapiens
Source: Harmonizome dataset HPO Gene-Disease Associations
Set type: phenotype
Association: gene-phenotype associations by mapping disease genes to disease phenotypes
Measurement: association by data aggregation

Complete lack of development of speech and language abilities. (Human Phenotype Ontology, HP_0001344)

Genes (17):
BMP4, CASK, CDKL5, CUL4B, GMPPB, MCOLN1, MECP2, PIGV, POMT1, ST3GAL5, STXBP1, TCF4, TMEM231, UBE3A, UBE3B, ZDHHC15, ZEB2

Link: http://compbio.charite.de/hpoweb/showterm?id=HP:0001344
